Kinase: CDK9 (cyclin dependent kinase 9)
Species: Homo sapiens
Database: KEA3, STRING library
Content: functional partners from STRING

Associated proteins (1195):
WBP11 SMAD3 CASP3 EFR3A HTATSF1 DDB1 MLLT6 SRSF4 PRMT1 H4C14 MED7 SRSF6 H4C3 CHD3 ZC3H8 STON2 CCR2 BACE1 DTYMK MED21 TNNT1 APOBEC3G PJA2 LEF1 CCR3
UBE2A RBM25 SIRT2 FBXW7 PRKX TCEA3 DDX56 BRCA2 HDAC8 SKIC8 CCNA1 HDAC1 HNRNPL NELFA TWF1 NFKB1 CCL4 EED H4C13 AURKB PLK1 LANCL2 BRDT IL2 GTF2I
PRKACB MED28 SMURF1 HNRNPUL1 RNMT MYOG H4C1 MED16 UPF3B HDAC6 AFF4 NCBP1 MAX TAL1 APOH TLR3 STK25 CDC34 PIK3CA POLI MPP4 ITPKC FDFT1 ENTPD1 SGK2
PCIF1 STK11 CASP9 IL6 H1-0 CASK CDK4 EHMT2 PRDM10 E2F3 PTPRH YBX1 AIP HSPA6 INTS5 IL6ST IL1B CXCL8 CASP8 KCNJ2 MAGI3 JUN KAT5 ALK SRSF3
SEPSECS SIRT7 IL7 CDT1 TMEM209 PIN1 RBM39 ACTL6A MYBL2 INTS10 NR2E3 SERINC1 PSKH1 NOP10 TBPL2 NUTM1 SF3B1 YTHDC2 CCNI2 CDKN1C STIP1 CDC5L XPO1 ACOT1 DROSHA
ACHE ELOC RBL2 TCEA2 MMS19 NSD1 TOP2B RPL11 CRP LMNA MPP3 UBL4A SOX9 GORASP2 BIRC3 MED26 ACSM2A ENY2 CXCL10 HNMT BRD4 ILKAP CCNY XRN2 UBA2
HNRNPA0 BCL2A1 UBE2N TP53BP1 MED17 SRF CYP17A1 JMJD6 HSPA1B MARVELD2 CSNK2A2 IKZF1 CHEK1 MSH2 FGR AKT3 ALB AURKC NABP2 TLR2 ADK GLI1 EPM2A GPATCH4 MAPK15
F13A1 PPM1A PPP2R1A TAB1 CTDSPL NES SLBP TERT GTF2E2 API5 BCL10 NF1 POLR2K MAPK7 EDNRA KAT2B CBX8 HNRNPM ABCG2 H4C8 TLR9 SNAPC4 GATA6 CSF2 DHX30
PTGS2 TAB3 REN MCM7 RNF6 STK24 CCT5 AAMP URI1 FGFR1 SNRPA SMAD1 HSP90AA1 INTS8 MED14 DHX9 APP NUAK1 SLC25A16 JUNB TLR10 RAVER1 SIRT1 NLRP3 MYB
LCK SEC31A NEDD4L LARP7 MAP2K6 CAMK1D TMSB4X PDGFRB HSPA1A MORF4L1 MCL1 POLR2L FOXO1 F10 TAF8 CHODL POLR2J H4C2 STK32A RBM10 PMAIP1 SETD7 LARP4 BUB1B INTS14
RBBP5 FOS HSPA14 FBLL1 ITGA2B DLG2 CDC37 CLTCL1 SCAF8 ERCC4 CTR9 COL1A1 IFNB1 MED4 NAP1L1 NFKB2 CD38 TAF13 HDLBP POU2F2 ERCC1 MPP1 TANK H4C9 TAB2
CARD10 MAU2 LDB1 WHRN GADD45B CFB RIGI H4C16 CDKN1A TRAF6 SLC22A23 TAAR8 PTPRC RCOR3 RBBP8 MAP2K4 DDX55 ELL2 CTNNB1 RPS4X BRD2 PIK3C2A HNF4A SERPINH1 CDKN2B
HNRNPA2B1 CCNYL1 SRSF1 POLH HDAC2 SIN3A CDC25A USP8 POLR3A USF1 GSS TRAF5 DCP1A MAP2K2 CYP19A1 TBP DDX3X POLR2F EZH2 SKP2 NUAK2 SMARCB1 HRAS GNA12 BRD7
H4C4 CDK11B ELOA2 MED6 PALS1 CARM1 FDPS TNN CAP1 RPS6 FEN1 HERC1 RNF26 HOXA7 SNAPC5 SKIC2 GTF2H3 ATP12A RBM12 DDX39B ARID3B KHSRP FANCI CCNB2 CCL2
EP300 MEPCE CDK19 INTS1 ATM DLG4 DDX17 POLR2B KISS1 CDK8 EDNRB CASP1 HAND2 ATRIP KPNA2 HTR1A ETS1 EDIL3 GAPDH CHD1 ICE2 TNS1 MLLT3 CLEC2L DLG1
NME6 CCL4L1 SETD2 ATR NBN TOP2A CREBBP GNA13 SELE NOLC1 NFATC1 F3 CCR1 STAT3 E2F4 PDGFRA LRGUK CDKN2C DIABLO GTF2H2C UBE2S CCNC HNRNPH1 CIAO2B CCNT1
PPIA PXDC1 YEATS2 TFCP2 SNAPC2 KDM6B STK17B GPR119 IL10 HSPA4 RB1 CCNT2 GEMIN5 CCT3 MYH14 GUK1 S100A6 DOT1L RPRD1A RAF1 NCOA2 FGFR4 SPI1 PSKH2 CXCR3
TNFRSF1A TAF5 OXSR1 DNMT3A LDB2 PUS3 HINT1 BANF1 CLEC14A TRIM24 ZNF512 ACTG1 FADD KISS1R DYRK1A TNFRSF13B RNF20 AFF1 NIT1 CREB1 ARID1A POLR2A GPT KMT2B XRCC6
STAT5A SNW1 IGF1 ZMYM6 CLP1 TRAF3 KCNK3 FFAR1 EDN2 MAPK3 CDK5R2 CCNH GTF2H5 NOTCH1 SMAD4 HMGB1 EAF2 CD209 MOS SPRTN CPSF3 TM9SF2 ORC3 DDX5 PGC
RNF40 TAPBP CAMK1 CDC37L1 TAF7 KCNH2 RPS6KB2 SRRM1 MAPK1 NABP1 H4C6 TAF2 HPGDS ERCC3 AKT1 TLR6 TWIST1 MTREX FANCL SMAD2 CCNL1 NUFIP1 CYCS NAP1L4 TRAT1
NELFB GPN1 CCNL2 TIRAP SART3 TCOF1 PTPA ITGAM STK38L NFKBIA ERBB3 H4C12 IGF2BP1 PSEN1 DDX1 ELOA SNX21 ESS2 PARP1 GTF2F1 CTNNBL1 ERVW-1 TNC SRCAP SETD1A
SMAD9 POLR2D A1BG-AS1 H2BC1 NUCLEOLIN APOB SP1 LUM PPP1R8 PIM2 USP11 CHD7 RHEB CFLAR SRSF2 RCOR1 CDC27 CD40LG CDK5R1 RPS5 DDX21 MAP2K3 NEDD8 UBXN7 AKR1C3
SRPK1 CD4 MED13 SUPT20H MED1 PPP1R10 CHD8 DLG3 HSPD1 CTRC BCL6 TCERG1 TSSK2 CDK6 SMAD7 FOXO3 SART1 CCT4 CCND2 CARD11 CANX NPM1 XRCC5 PUSL1 ICE1
POU2F1 SMC2 RBM8A CCNQ MED15 EGR1 MTOR AP1M1 MNAT1 FN1 MAN2C1 RTRAF ELOA3DP SNRPB AHSA1 ZFR MEN1 IMMT WDFY2 MAPKAPK5 NEK3 FLNC IKBKG WNT5A LTB4R
TNF GATA1 H2AZ1 SYMPK CDK12 HNRNPDL LSG1 RUVBL2 CTLA4 H2AZ2 SDHC MAPK14 SUPT6H FFAR3 TLR8 NEMF CNOT9 POLR1A MSL2 CDK2 KDM6A EIF4EBP1 PRKACA TOP1 PALS2
MED13L H3-7 CHLSN SUPT5H IWS1 CCR5 GRB2 TBK1 H2AC18 RNPS1 ACTB ILF2 WAC SF3B2 DNMT1 SETDB1 RFC4 CDK13 RPS11 SEMA4F U2AF2 GART AKT2 IRF1 WDTC1
SSRP1 MED30 TNPO3 HDAC4 GTF2H4 MDFI NEK10 PSEN2 MMP9 BMI1 NSD3 MED23 EAF1 CDC6 CRBN POLR2C CSF1 PLEC IER3 SAP30 CPSF7 MED8 HNRNPK NCOA3 KMT2D
JUND POLR2G RUNX1T1 SOX2 HSP90AB1 H2BC21 AFF3 KITLG TRIM5 LEO1 POLR2M KHDRBS1 PGR CTCF FOLH1 PPARGC1A FANCD2 TERF2 FBL APAF1 CNOT1 CSNK2B PHAX MRPS27 CDK3
STAG2 MDFIC HEXIM2 TCEA1 TLR1 PPP1R7 MYBBP1A ULK3 EXOSC10 CCL3 MEF2D MAPK13 DDX41 ABI3 ING5 CSNK2A1 NACC1 PDZD2 TNFAIP3 CKAP5 BIRC2 HOXA9 RRM2 PSIP1 MED11
TSSK6 TRIM21 GNRHR SRD5A1 SMURF2 ANXA2 NONO DAPK2 VEGFA AGO1 PCSK5 TAF11 RELA IFNG POTEF IRAK2 LYAR NOTCH2NLA MYOCD HMGA1 CUL5 GATA2 PTEN CCNA2 FFAR4
RPL23A KDM1A CD40 CDK18 RPS6KB1 GTF2E1 XIAP VRK1 PRPF8 ERBB2 SETX INTS4 NCBP2 SYNCRIP RNF25 H4C15 DCAF1 MKNK2 RCOR2 ATXN7L3 TSSK1B CPSF2 RPL17 FBXL19 FURIN
CARD14 BRD3 PHKG2 HDAC3 MED20 MYD88 RIPK3 TEN1-CDK3 SMC4 CCT8 BCL2L11 SUB1 PRPF40A TLR7 CEBPB IL17A IL1R1 CST5 PCBP2 NANOG SNRNP70 INTS13 EDN3 AURKA SUV39H1
SRSF8 EIF4E SLC9C1 GATA3 ANAPC2 CPSF6 MAPKAPK2 DAPK3 PI3 BLOC1S2 NHERF1 ATP4A SAMHD1 LGALS4 MAP3K8 HECA CDKN3 IL18 TRRAP CXCR2 CCNK MED18 RPAP2 GTF2F2 MAP2K5
SQSTM1 LMNB1 C1S UBR5 FLG BPTF KDM4A NRAS GTF2A2 BCL11B KAT2A CYLD USF2 HNRNPU TAF1L LARP1B TMPRSS2 GNRH1 NIPBL KMT2A CD69 BCL2L2 NELFCD HNRNPD FNBP4
UCN PIR ITPKB WDR5 PRMT5 POLR2H TRAF1 TUBB4B HASPIN INTS12 HGF STK26 ELL3 CDC42 PAAF1 SMARCA4 ALAS2 MYOD1 H2AC20 SRRT MAPK9 SNAPC3 IRF3 LY96 MAPK8
DEFB1 INTS7 TSSK3 MAP2K7 INTS9 CIITA HSPA8 MPP7 MDC1 TRAF2 CDK10 EGFR KRT1 PRKACG ACTA1 MEF2A CHD9 HNRNPR REL OGT DDX6 RPRD2 CD34 POP4 IKZF3
NRTN AGO2 RAD21 FUBP1 YEATS4 SSU72 HCFC1 FBXO25 SF3A1 PCNA SPOP FOSB GTF2H2 MLLT1 BTAF1 MDM2 MED12L PPP5C IGF2BP2 NELFE EDN1 MBL2 SMU1 MED12 GLI2
CDC25C CD28 CCNB1 GREB1 SLC35B1 CTDP1 CDKN1B AATF ERCC2 SUPT4H1 PPIG FOXM1 VCAM1 DICER1 ERICH1 TRIM22 NFATC2 ZC3H13 WEE2 GOT2 TAF6 H4C11 ZNF143 PCF11 ANKLE2
POLR3B PAF1 ZC3H18 RBL1 CYTL1 VIM KIT EIF4G1 E2F1 RFC1 GJA1 RSBN1L POLR2I GTF2H1 CCND1 RAE1 FFAR2 NCOR1 INTS2 HSPA5 EGF ZNF622 ZC3HAV1 PIM1 IRAK4
CKS1B FKBP5 GTF2B TRADD CUL1 TAF12 RPAP3 GUCY2C PDCD5 TRIP12 EXOSC5 PPP4C MYC RPS2 EIF4B MAPK12 GRN PYCR1 KCNH7 DHX57 TP53 CCND3 ELF1 TICAM1 OCEL1
MPP2 TRIM33 NUP214 TLR5 BRCA1 NKX2-5 RUNX1 GSK3B ERVV-1 STK4 CXCL12 PCLAF ELOB ELOA3P IRAK1 CDKN2D NR3C1 NPAT CKS2 MYLK4 C2 SKP1 SMAD5 PAK4 POU5F1
ITIH4 SLC19A4P SHH NUCB1 PHKG1 CXCR4 INS GPN3 DDX18 PRKDC CDK15 PPIE INTS3 LARP1 SRSF5 RAD17 PPP1CA PRMT6 SCD5 JAG2 RCHY1 PKMYT1 STAT1 GATA4 ELL
CDKN2A SRC H2AX CCDC87 HEXIM1 CXCL1 AFF2 CCAR2 APC ENPEP S100B CDC73 IL4 TAF1 INTS11 UBAP2L MYCN TIA1 ERCC6 RBPJ ANXA5 CSTF2 EIF4A2 STAT5B PUS1
HNRNPC POLR2E VPS53 SETD1B NSD2 CDK7 CDK1 RUVBL1 MED24 PARP2 PPP4R3A PATJ MAP2K1 MATR3 CDC16 PABPC1 TLR4 MEPE CLU LMO2 SGK1 MLLT10 SCAF4 SREK1 HGS
YY1 PDXK MCM3AP TEF CAMK1G KLK3 CCL5 MAPK11 ARID2 CDK20 RPRD1B HOPX TIAL1 DLG5 WDR82 NEK6 SAG FOXP3 CYP2C19 TRIM28 RAB27B PRPF6 KRAS NXF1 AR
ASPSCR1 HSPA2 PDE10A RHOA MAPKAPK3 CETN1 DNAJC2 ILF3 CLSPN FAS BCCIP CCNE1 PPM1B MBP ICAM1 ANKRD30A CDC7 MSL1 SF3A3 HNRNPA1 SMARCA2 CYP3A4 UPF1 ZNF639 FMR1
BCL2L1 SUPT16H WEE1 KCNH6 CHEK2 CHD4 NOD1 PPM1G SRD5A2 LBX2 BIN3 KRT35 ESR1 CDK14 DUSP1 NAIP MAGOH ASH2L PBRM1 RTF1 RELB DECR1 PTBP1 SELP GTF2A1
SAP18 GCG PNCK STK36 SF1 EIF4A1 INTS6 CD8A CCNE2 E2F5 POMC NIM1K SNAPC1 H4C5 FKBP7 TCF3 MEIS1 IRF7 XAB2 SMUG1
